Organism: Nakaseomyces glabratus CBS 138
Source: Gene Ontology annotations
Aspect: biological process
Evidence codes: IMP mutant phenotype; ISO sequence orthology

Genes annotated directly (1):
- DUG3 (glutamine amidotransferase subunit DUG3): acts upstream of or within, IMP PMID:20966090; ISO PMID:20966090

GO term: glutathione catabolic process
The chemical reactions and pathways resulting in the breakdown of glutathione, the tripeptide glutamylcysteinylglycine, which acts as a coenzyme for some enzymes and as an antioxidant in the protection of sulfhydryl groups in enzymes and other proteins.
Identifier: GO:0006751
Synonyms: glutathione breakdown; glutathione catabolism; glutathione degradation
Parent terms: is a glutathione metabolic process; is a modified amino acid catabolic process; is a sulfur compound catabolic process
